Organism: Mus musculus
Source: Enrichr library MGI Mammalian Phenotype Level 4 2024
Set type: genes associated with a phenotype
Resource: http://www.informatics.jax.org/

Genes (28):
Als2 Ar Asah1 Barx2 Bub1b Cfap276 Chat Clcc1 Col13a1 Des Dmd Ighmbp2 Itga7 Lamc1 Ldb3 Lmod3 MORC2 Myh4 Slc18a3 Slc6a8 Tcap Tnnt1 Ttn Ttpa Vapb
Vegfa Wasf1 Zfp106

Gene set: Skeletal Muscle Fiber Atrophy MP:0009413
